Organism: Homo sapiens
Source: Harmonizome dataset HMDB Metabolites of Enzymes
Set type: metabolite
Association: protein-metabolite associations by manual literature curation
Measurement: association by literature curation

Genes (34):
MOGAT1, CPT1B, DGAT2, MGLL, CES1, PNLIPRP2, LIPC, LIPG, APOA5, APOB, CEL, CETP, P4HB, DGAT1, CD36, MTTP, APOE, MOGAT3, MOGAT2, APOA1, PNPLA4, APOA4, LPL, LIPA, LIPF,
PLB1, APOC3, PNLIP, PNPLA3, SLC27A1, CPT1A, LIPE, CPT2, PNLIPRP1

Gene list: TG(16:0/18:1(11Z)/20:3n6)
Link: http://www.hmdb.ca/metabolites/HMDB44097
